Set: PMC7472860-mmc1.xlsx-Table B-P53 Combined TP53
Species: Homo sapiens
Database: Enrichr library Rummagene transcription factors
Study: PMC7472860
Set type: gene sets mined from supplementary tables of open-access papers
Resource: https://rummagene.com/

Genes (33):
- AEN (apoptosis enhancing nuclease)
- AK1 (adenylate kinase 1)
- ALOX15B (arachidonate 15-lipoxygenase type B)
- BAK1 (BCL2 antagonist/killer 1)
- CDH13 (cadherin 13)
- DRAM1 (DNA damage regulated autophagy modulator 1)
- EPHA2 (EPH receptor A2)
- F2R (coagulation factor II thrombin receptor)
- FAS (Fas cell surface death receptor)
- FGF13 (fibroblast growth factor 13)
- HRAS (HRas proto-oncogene, GTPase)
- IRAG2 (inositol 1,4,5-triphosphate receptor associated 2)
- JAG2 (jagged canonical Notch ligand 2)
- LIF (LIF interleukin 6 family cytokine)
- NDRG1 (N-myc downstream regulated 1)
- NOL8 (nucleolar protein 8)
- NUPR1 (nuclear protein 1, transcriptional regulator)
- OSGIN1 (oxidative stress induced growth inhibitor 1)
- PDGFA (platelet derived growth factor subunit A)
- PPM1D (protein phosphatase, Mg2+/Mn2+ dependent 1D)
- PRMT2 (protein arginine methyltransferase 2)
- PTPRE (protein tyrosine phosphatase receptor type E)
- RETSAT (retinol saturase)
- RRAD (RRAD, Ras related glycolysis inhibitor and calcium channel regulator)
- RRP8 (ribosomal RNA processing 8)
- SERPINB5 (serpin family B member 5)
- SFN (stratifin)
- SLC3A2 (solute carrier family 3 member 2)
- TAP1 (transporter 1, ATP binding cassette subfamily B member)
- TPD52L1 (TPD52 like 1)
- TRAFD1 (TRAF-type zinc finger domain containing 1)
- VWA5A (von Willebrand factor A domain containing 5A)
- ZMAT3 (zinc finger matrin-type 3)
